# succinyl-CoA biosynthetic process

Organism: Mus musculus
Source: Gene Ontology annotations
Aspect: biological process
Evidence codes: IDA direct assay; IEA electronic annotation; ISO sequence orthology

The chemical reactions and pathways resulting in the formation of succinyl-CoA.

Genes annotated directly (3):
- Mcee (methylmalonyl CoA epimerase): involved in, IEA; ISO
- Mmut (methylmalonyl-Coenzyme A mutase): involved in, IDA PMID:7904153; IEA; ISO
- Pcca (propionyl-Coenzyme A carboxylase, alpha polypeptide): involved in, IEA; ISO

Further genes annotated to more specific terms (3):
- Dld (dihydrolipoamide dehydrogenase)
- Ogdh (oxoglutarate (alpha-ketoglutarate) dehydrogenase (lipoamide))
- Dlst (dihydrolipoamide S-succinyltransferase)

Identifier: GO:1901290
Synonyms: succinyl-CoA anabolism; succinyl-CoA biosynthesis; succinyl-CoA formation; succinyl-CoA synthesis
Parent terms: is a succinyl-CoA metabolic process; is a acyl-CoA biosynthetic process
Child terms with annotated genes: 2-oxoglutarate decarboxylation to succinyl-CoA (3)
